# fst

Organism: Homo sapiens
Source: Harmonizome dataset GeneRIF Biological Term Annotations
Set type: biological term
Association: gene-biological term associations from literature-supported statements describing functions of genes
Measurement: association by literature curation

follistatin. Follistatin is a single-chain gonadal protein that specifically inhibits follicle-stimulating hormone release. The single FST gene encodes two isoforms, FST317 and FST344 containing 317 and 344 amino acids respectively, resulting from alternative splicing of the precursor mRNA. In a study in which 37 candidate genes were tested for linkage and association with polycystic ovary syndrome (PCOS) or hyperandrogenemia in 150 families, evidence was found for linkage between PCOS and follistatin. [provided by RefSeq, Jul 2008] (NCBI Entrez Gene Database, 10468)

Genes (17):
- BMP4 (bone morphogenetic protein 4)
- BRCA1 (BRCA1 DNA repair associated)
- CAPG (capping actin protein, gelsolin like)
- CGB3 (chorionic gonadotropin subunit beta 3)
- FSHR (follicle stimulating hormone receptor)
- FST (follistatin)
- FSTL3 (follistatin like 3)
- FUT3 (fucosyltransferase 3 (Lewis blood group))
- GDF9 (growth differentiation factor 9)
- GLI2 (GLI family zinc finger 2)
- INHBA (inhibin subunit beta A)
- MSTN (myostatin)
- NKX2-2 (NK2 homeobox 2)
- PCBP1 (poly(rC) binding protein 1)
- PDLIM4 (PDZ and LIM domain 4)
- S100A4 (S100 calcium binding protein A4)
- TRPV4 (transient receptor potential cation channel subfamily V member 4)
